MYC_ENCODE
Homo sapiens, Enrichr library ENCODE and ChEA Consensus TFs from ChIP-X

Set type: target genes near binding peaks of a transcription factor in ChIP experiments

Genes (1515):
AASDH, AATF, ABCA17P, ABCA3, ABCB8, ABCC4, ABCE1, ABHD14A, ABHD14B, ABHD17B, ACAD9, ACAP3, ACBD6, ACLY, ACOT7, ACTMAP, ACY1, ADAT2, ADCK1, ADCK5, ADIRF, ADK, ADNP, ADSL, AEN,
AFG3L2, AGAP3, AGPAT5, AIMP1, AIMP2, AIRIM, AK2, AKAP1, AKR1A1, AKT1S1, ALG13, ALG3, ALG8, ALKBH2, AMPD2, ANAPC1, ANAPC10, ANAPC13, ANAPC16, ANAPC5, ANAPC7, ANGEL1, ANKIB1, ANKMY2, ANKRA2,
ANKRD28, ANKRD37, ANP32B, AP3M1, AP3S1, AP4B1, AP4M1, APBB3, APEX1, APRT, ARF6, ARHGAP1, ARHGDIA, ARID1A, ARL6IP6, ARMC10, ARMC5, ARMC6, ARPC5L, ARRDC2, ARV1, ASCC1, ASPSCR1, ATAD3A, ATF1,
ATF4, ATF5, ATG12, ATG5, ATIC, ATL3, ATM, ATP5MC1, ATP5MC2, ATP5MK, ATP6V1D, ATPSCKMT, ATR, ATRIP, ATXN2L, ATXN7L2, AUP1, AURKA, AZIN1, B3GALNT2, B3GALT6, B3GAT3, BANF1, BAZ1A, BAZ1B,
BCKDHA, BCL2L11, BCL7C, BCS1L, BHLHE40, BIRC5, BIRC6, BKGD, BLOC1S3, BLOC1S6, BMS1, BNIP1, BORA, BRCA2, BRD9, BRIX1, BRWD1, BRWD1-AS1, BTF3, BTF3L4, BUB1B, BUD23, BYSL, BZW2, C10orf95,
C15orf40, C15orf61, C19orf48P, C1orf122, C1QBP, C6orf52, C9orf43, CACYBP, CAD, CAGE1, CALM2, CAMKMT, CAMLG, CAND1, CANX, CAPRIN1, CARF, CARNMT1, CATSPERD, CBX3, CBX5, CCDC107, CCDC124, CCDC126, CCDC191,
CCDC47, CCDC6, CCDC85B, CCDC86, CCDC88C, CCNB1, CCNE2, CCNL1, CCT2, CCT3, CCT4, CCT5, CCT6A, CCT7, CCT8, CD164, CD320, CD55, CD63, CDC123, CDC42EP1, CDC73, CDCA8, CDK4, CDKL1,
CEBPB, CEBPZ, CELSR3, CENPP, CEP192, CEP63, CEP83, CEP95, CFAP57, CFDP1, CHCHD4, CHD1L, CHD9, CHRAC1, CHTF8, CHTOP, CISD1, CITED2, CKS2, CLCN2, CLHC1, CLK2, CLN6, CLNS1A, CLP1,
CLTC, CLUH, CMSS1, CNBP, CNOT8, CNPY3, CNST, COA4, COA7, COG4, COG8, COIL, COLGALT1, COMTD1, COPS7A, COQ4, COQ8A, COX10, COX18, COX20, CPSF4, CRCP, CREB3L4, CS, CSE1L,
CSTF1, CSTF3, CTC1, CTPS1, CTSC, CTU1, CTU2, CUTA, CYB5D1, CYCS, DALRD3, DANCR, DARS1, DAZAP1, DBF4, DBP, DCAF1, DCAF11, DCAF13, DCAF17, DCAF4, DCAKD, DCLRE1B, DCTPP1, DCUN1D4,
DDB1, DDX1, DDX11, DDX18, DDX19A, DDX21, DDX28, DDX31, DDX39A, DDX39B, DDX3X, DDX41, DDX42, DDX5, DDX51, DDX54, DDX55, DDX56, DDX59, DGCR8, DHDDS, DHODH, DHRS13, DHX15, DHX29,
DHX33, DHX34, DHX37, DHX9, DIABLO, DIAPH1, DIDO1, DIMT1, DIS3, DKC1, DMAC1, DNA2, DNAAF10, DNAAF19, DNAAF2, DNAAF5, DNAJA1, DNAJA3, DNAJB9, DNAJC11, DNAJC2, DNAJC30, DNAJC9, DNAJC9-AS1, DNLZ,
DNPH1, DNTTIP2, DPAGT1, DPH1, DPH2, DPH5, DPH6, DPY19L3, DR1, DRG2, DTL, DTWD1, DTYMK, DUS2, DUS3L, DUSP1, DUSP28, DYM, DYNC2I2, E2F5, EARS2, EBAG9, EBNA1BP2, ECE2, EEA1,
EEF1A1, EEF1AKMT3, EEF1B2, EEF1D, EEF1E1, EEF1E1-BLOC1S5, EEF2, EEF2K, EFTUD2, EIF1AD, EIF1AX, EIF2A, EIF2B1, EIF2B3, EIF2B4, EIF2B5, EIF2S1, EIF2S3, EIF3A, EIF3B, EIF3D, EIF3E, EIF3J, EIF3K, EIF3M,
EIF4A1, EIF4A2, EIF4B, EIF4E, EIF4EBP1, EIF4G1, EIF4H, EIF5A, EIF5B, ELAC2, ELP2, EMC1, EME1, EME2, EMG1, ENKUR, ENO1, ENO1-AS1, ENOPH1, ENTR1, ENY2, EPB41L4A-AS1, EPM2A, EPM2AIP1, EPOP,
EPRS1, ERCC1, ERCC8, ERLIN1, ESF1, ETF1, EXOSC2, EXOSC5, EXOSC7, FAF1, FAM162A, FAM174C, FAM216A, FAM3C, FARS2, FARSA, FARSB, FASN, FASTKD4, FBL, FBXL13, FBXO5, FBXW2, FBXW8, FDXACB1,
FGFBP3, FKBP5, FLJ13224, FLJ42351, FOXK1, FOXK2, FOXN2, FOXP4, FOXRED2, FPGS, FRAT2, FTSJ1, FUBP1, FUNDC2, FUS, FUT2BP, FXN, G3BP1, G3BP2, G6PC3, GABPB1, GABPB1-IT1, GABPB2, GAR1, GARS1,
GART, GAS5, GCN1, GDAP2, GDI2, GEMIN4, GEMIN5, GEMIN7, GEMIN8, GET4, GFM1, GFM2, GID8, GIN1, GLRX5, GLUD1, GNB1L, GNL2, GNL3, GNL3L, GOLGA5, GOLIM4, GPALPP1, GPATCH4, GPBP1L1,
GPHN, GPN3, GRK4, GRPEL2, GRWD1, GTF2A1, GTF2H1, GTF2H3, GTF2I, GTF3A, GTF3C2, GTF3C4, GTF3C6, GTPBP2, GTPBP4, GUF1, GUSB, H2AC15, H2AX, H2BC15, HAGHL, HCFC1, HCFC1R1, HDAC2, HDGF,
HEATR1, HEMK2, HERPUD1, HES1, HES4, HIBADH, HIGD2A, HINT1, HIRA, HIRIP3, HLCS, HLTF, HM13, HMBS, HMGA1, HMMR, HMOX2, HNRNPA1, HNRNPA1P10, HNRNPA2B1, HNRNPA3, HNRNPAB, HNRNPD, HNRNPDL, HNRNPF,
HNRNPH1, HNRNPH3, HNRNPK, HNRNPL, HNRNPR, HNRNPU, HNRNPUL2, HPD, HPS5, HSF2BP, HSP90AB1, HSPA8, HSPA9, HSPB9, HSPBAP1, HSPD1, HSPE1, HSPE1-MOB4, HTATSF1, HTRA2, IARS1, IFRD2, IFT38, IGHMBP2, IL4I1,
ILF3, ILK, IMMP2L, IMMT, IMP3, IMP4, IMPDH2, ING5, INO80, INO80C, INO80E, INTS1, INTS7, IPMK, IPO13, IPO4, IPO7, IRF2BP2, ISCA1, ISG20, ITFG2, ITPR1, JADE1, JADE2, JKAMP,
JMJD6, JOSD2, KANSL2, KARS1, KAT2A, KCTD20, KCTD5, KDM1A, KDM3A, KDM4C, KHDRBS1, KIAA0586, KICS2, KIF2A, KLF16, KMT2E, KPNA3, KPNB1, KRI1, KRIT1, L3HYPDH, LAMTOR2, LAP3, LARS1, LCORL,
LDHA, LIAS, LIG3, LIMD1, LINC01465, LIPT1, LMNB1, LNP1, LOC100131564, LOC100505549, LOC100507557, LOC100630918, LONP1, LPXN, LRP8, LRPPRC, LRRC41, LRSAM1, LSM7, LTAP1, LTV1, LUC7L3, LYAR, LYRM4, LZTR1,
MACROD1, MAD2L1, MAK16, MAN1B1, MAP2K7, MAP4, MAP4K1, MAPKAPK5, MAPKAPK5-AS1, MARCHF6, MARS2, MAT2A, MATR3, MAX, MAZ, MBD3, MBLAC2, MBTD1, MBTPS2, MCEE, MCM2, MCM3, MCM4, MCM7, MCM8,
MCRIP2, MDC1, MDN1, MECR, MED11, MED20, MED22, MEMO1, MEPCE, METAP1, METAP1D, METAP2, METTL1, METTL13, METTL23, METTL3, METTL5, METTL8, MFSD11, MGA, MGME1, MIEF1, MIF, MIMS1, MIPEP,
MIR1204, MIR1292, MIR17HG, MIR191, MIR1915, MIR1915HG, MIR320A, MIR3651, MIR3656, MIR3684, MIR3912, MIR3913-1, MIR3913-2, MIR425, MIR4449, MIR4754, MIR636, MIR762, MIR92B, MIRLET7I, MIX23, MLH1, MLLT1, MLXIP, MMAB,
MNT, MORF4L2, MPDU1, MPHOSPH10, MRM1, MRPL1, MRPL12, MRPL15, MRPL17, MRPL18, MRPL20, MRPL21, MRPL24, MRPL27, MRPL3, MRPL4, MRPL40, MRPL42, MRPL43, MRPL45, MRPL45P2, MRPL48, MRPS16, MRPS17, MRPS2,
MRPS21, MRPS25, MRPS27, MRPS33, MRPS34, MRPS35, MRRF, MRTO4, MSL2, MSTO1, MTERF3, MTF1, MTHFD1, MTHFD1L, MTHFD2, MTIF2, MTPAP, MTR, MTREX, MUC1, MUTYH, MVK, MXD3, MYBBP1A, MYO19,
MZT1, NAA15, NAA25, NAA38, NABP1, NACA, NACC1, NADK, NADK2, NAF1, NAGLU, NAMPT, NAPEPLD, NARS2, NAT10, NCBP1, NCBP2, NCOA7, NDC1, NDUFA11, NDUFA7, NDUFAF2, NDUFAF3, NDUFAF4, NDUFAF5,
NDUFAF7, NDUFB2, NDUFS1, NFE2L1, NFE2L2, NFIC, NFX1, NHP2, NIFK, NIP7, NKIRAS1, NLE1, NME1, NME1-NME2, NME2, NME3, NME6, NMRAL1, NMT1, NOB1, NOC3L, NOC4L, NOL10, NOL11, NOL6,
NOL7, NOL8, NOLC1, NOM1, NOP10, NOP14, NOP16, NOP56, NOP58, NPAT, NPM1, NR1D1, NR1D2, NR6A1, NRAS, NSA2, NSUN2, NSUN4, NSUN5, NT5DC3, NTMT1, NUCLEOLIN, NUDCD1, NUDCD2, NUDCD3,
NUDT3, NUDT5, NUFIP1, NUP153, NUP155, NUP205, NUP214, NUP35, NUP42, NUP62, NUP88, NUP98, NUS1, NUTF2, NXT1, ODC1, OGT, OLA1, ORMDL1, OSER1, OSGEP, PA2G4, PAAF1, PABPC1, PAFAH2,
PAICS, PAK1IP1, PAPOLA, PARK7, PARL, PARP1, PARP3, PAXBP1, PBLD, PBRM1, PC, PCBD2, PCBP1, PCBP1-AS1, PDCD11, PDCD2, PDE12, PDIA4, PDIA5, PDSS1, PELP1, PEMT, PER2, PET117, PEX10,
PEX3, PFAS, PGAP2, PGP, PGRMC2, PHB1, PHB2, PHF10, PHPT1, PIBF1, PIGW, PIM3, PINX1, PLEKHJ1, PLK3, PMM2, PMPCA, PMS1, PMS2, PNO1, PNPO, PNPT1, POC5, POGK, POGLUT1,
POLD2, POLE3, POLE4, POLH, POLR1A, POLR1B, POLR1C, POLR1E, POLR1F, POLR1G, POLR2H, POLR2I, POLR3B, POLR3D, POLR3G, POLR3H, POLR3K, POP1, POP7, POU2F1, PPA1, PPAN, PPAN-P2RY11, PPARGC1B, PPAT,
PPIA, PPIB, PPID, PPIF, PPIH, PPIL1, PPP1R13L, PPP1R3E, PPP2R3B, PPP2R3C, PPP4R3A, PPP4R3B, PPRC1, PRADC1, PRDM15, PRDX4, PREPL, PRKAR1B, PRKDC, PRMT1, PRMT3, PRORP, PRPF38B, PRPF40A, PRPF6,
PSMA5, PSMB10, PSMB3, PSMC4, PSMD9, PSME3, PSMG1, PSMG4, PSPH, PTBP1, PTCD1, PTCD2, PTCD3, PTDSS1, PTEN, PTGES3, PTMA, PTP4A2, PTPN2, PTRH2, PUM1, PUM3, PURB, PUS1, PUS7,
PUSL1, PVT1, PWP1, PYCR1, PYCR3, QPCTL, QSOX2, QTRT1, QTRT2, RABEPK, RABGGTB, RAD1, RAD17, RAD23A, RAD23B, RAD50, RALGDS, RAN, RANBP1, RANBP2, RANGAP1, RBM15, RBM18, RBM25, RBM26,
RBM28, RBM3, RBM4, RBM43, RBMX, RCC2, RCCD1, RCL1, RDH10, REPIN1, REV3L, REXO2, REXO4, RFC4, RFESD, RFX3, RIDA, RIF1, RIOK1, RIOK2, RIOX2, RITA1, RMI1, RMND1, RMRP,
RNASEH1, RNASEH2B, RNF138, RNF145, RNF166, RNF44, RNH1, RNMT, RNPS1, RNU6ATAC, RO60, RPAIN, RPF2, RPIA, RPL10, RPL10A, RPL11, RPL12, RPL13, RPL14, RPL15, RPL18, RPL18A, RPL19, RPL21,
RPL21P28, RPL22, RPL22L1, RPL23, RPL23A, RPL24, RPL26, RPL27, RPL29, RPL3, RPL30, RPL31, RPL32, RPL34, RPL35A, RPL36, RPL36A, RPL36A-HNRNPH2, RPL37, RPL37A, RPL38, RPL39, RPL4, RPL41, RPL5,
RPL6, RPL7, RPL7A, RPL7L1, RPL9, RPLP0, RPLP1, RPLP2, RPP40, RPS10, RPS10-NUDT3, RPS11, RPS12, RPS13, RPS14, RPS15, RPS15A, RPS16, RPS19, RPS2, RPS21, RPS23, RPS24, RPS25, RPS26,
RPS27A, RPS28, RPS29, RPS3, RPS3A, RPS5, RPS6, RPS7, RPS8, RPSA, RPUSD2, RPUSD4, RRM2, RRP1, RRP12, RRP15, RRP1B, RRP8, RRP9, RRS1, RSAD1, RSL1D1, RSL24D1, RSPH3, RTF1,
RTN4, RUVBL1, RWDD1, S100PBP, SAE1, SAFB, SAFB2, SAMD10, SCAF11, SCAF4, SCAF8, SCAND1, SCAP, SCARNA13, SCARNA16, SCARNA2, SCD, SCFD2, SDAD1, SDF4, SEC14L1, SEC31A, SECISBP2, SEH1L, SELENOH,
SERBP1, SERP1, SETD6, SF3A2, SF3A3, SF3B3, SFPQ, SFT2D2, SFT2D3, SFXN4, SGMS1, SGSM2, SGTA, SHLD2, SINHCAF, SIRAL1, SLBP, SLC12A9, SLC16A1, SLC16A6, SLC19A1, SLC19A2, SLC1A5, SLC20A1, SLC20A2,
SLC25A10, SLC25A32, SLC25A40, SLC25A51, SLC25A6, SLC29A2, SLC2A1, SLC2A4, SLC30A5, SLC33A1, SLC33A2, SLC35A4, SLC38A1, SLC39A1, SLC39A10, SLC39A13, SLC39A14, SLC39A6, SLC39A8, SLC3A2, SLC49A4, SLC6A6, SLC6A9, SLC7A1, SLC7A5P2,
SLTM, SMARCAD1, SMARCC1, SMG7, SMIM12, SMIM19, SMYD5, SNAI1, SND1, SNHG1, SNHG10, SNHG12, SNHG20, SNHG4, SNHG5, SNHG6, SNHG7, SNHG8, SNHG9, SNORA13, SNORA14B, SNORA16A, SNORA17A, SNORA21, SNORA24,
SNORA26, SNORA44, SNORA6, SNORA64, SNORA70, SNORA71D, SNORA78, SNORA7A, SNORA80B, SNORA84, SNORD101, SNORD104, SNORD105, SNORD110, SNORD15A, SNORD18A, SNORD1C, SNORD2, SNORD25, SNORD26, SNORD27, SNORD28, SNORD35B, SNORD42B, SNORD43,
SNORD45C, SNORD46, SNORD49A, SNORD49B, SNORD50A, SNORD50B, SNORD55, SNORD60, SNORD61, SNORD68, SNORD74, SNORD75, SNORD76, SNORD77, SNRNP70, SNRPA, SNRPA1, SNRPC, SNRPD1, SNRPD2, SNRPE, SNRPF, SNRPG, SNX17, SNX5,
SON, SOX12, SPG11, SPHK2, SPPL2B, SPRYD4, SPTY2D1, SRD5A1, SRD5A3, SREK1, SRM, SRRM2, SRSF1, SRSF10, SRSF2, SRSF6, SRSF7, SSBP1, STT3B, SUGP2, SUGT1, SUPT3H, SUPV3L1, SURF6, SUV39H2,
SYNCRIP, TAF12, TAF1D, TAF4B, TAF5L, TAF9, TAGLN2, TARS1, TASOR2, TBC1D17, TBCB, TBCK, TBL1X, TBL1XR1, TBL3, TCERG1, TCOF1, TCP1, TELO2, TENT4A, TERF2IP, TFAM, TFAP4, TFB2M, TFRC,
TGS1, THADA, THAP7, THNSL1, THOC1, THOC5, THOC6, THOP1, THRAP3, THUMPD2, THUMPD3, TIAL1, TIGD5, TIMM13, TIMM17A, TIMM22, TIMM44, TIMM8A, TIMM9, TIMMDC1, TIPARP, TKFC, TLCD1, TLE3, TM9SF4,
TMA16, TMED1, TMED7, TMEM147, TMEM14C, TMEM167B, TMEM183A, TMEM183BP, TMEM185B, TMEM186, TMEM248, TMEM43, TMEM68, TMEM69, TMEM97, TNPO2, TOE1, TOMM20, TOMM34, TOMM5, TOMM6, TOMM70, TOP1, TP53, TPD52L2,
TPR, TPRA1, TRA2B, TRAF7, TRAP1, TRAPPC4, TRAPPC6A, TRIM65, TRIP13, TRIT1, TRMT1, TRMT10C, TRMT2A, TRMT6, TRMT61A, TRMT61B, TRNT1, TRPC4AP, TRPM7, TRUB2, TSACC, TSEN2, TSGA10, TSN, TSNAX,
TSNAX-DISC1, TSR1, TSTD2, TTC13, TTC27, TTC33, TTC9C, TUBA1B, TUBA1C, TUBB4B, TUT1, TWNK, TXLNA, TXN, TXNDC12, TXNDC9, TXNL4A, U2AF2, U2SURP, UBA1, UBA52, UBA6, UBAC2, UBALD1, UBAP2,
UBAP2L, UBE2D4, UBE2G2, UBE2Q1, UBE2S, UBE2V2, UBFD1, UBIAD1, UBP1, UBQLN4, UBR5, UBXN8, UCHL3, UCHL5, UCK2, UCKL1, UFC1, UFSP1, ULK3, UQCC2, UQCRH, URB1, URB1-DT, URB2, URGCP,
USO1, USP14, USP2, USP32, USP36, USP4, USP9X, USPL1, UTP11, UTP14A, UTP15, UTP18, UTP23, UTP25, UTP3, UTP4, UTP6, VDAC2, VEGFA, VMA22, VMAC, VMP1, VPS26C, WARS2, WDR12,
WDR26, WDR3, WDR36, WDR4, WDR43, WDR74, WDR75, WDR89, WRAP53, WTAP, XPO1, XPO4, XPO5, XPO6, XPOT, XRN2, XYLB, YARS1, YBX1, YBX3, YDJC, YIPF3, YJU2, YRDC, YTHDF2,
YWHAE, YWHAG, ZBTB11, ZBTB35, ZBTB37, ZBTB49, ZBTB5, ZC3H10, ZC3H15, ZC3H6, ZCCHC7, ZCWPW1, ZDHHC3, ZFAT, ZFP36L2, ZFP91, ZFP91-CNTF, ZMPSTE24, ZNF121, ZNF142, ZNF143, ZNF146, ZNF202, ZNF263, ZNF3,
ZNF33B, ZNF408, ZNF460, ZNF485, ZNF565, ZNF593, ZNF598, ZNF628, ZNF639, ZNF644, ZNF771, ZNF787, ZNHIT6, ZWILCH, ZZZ3
